# GFI1 (growth factor independent 1 transcriptional repressor)

Organism: Homo sapiens
Source: ChEA3 tissue library, osteoblast
Content: genes co-expressed with the factor in samples of this tissue

Co-expressed genes (300):
RP11-502M1.1, IGFBPL1, CDK5R1, ZBTB18, ARPP21, AC079753.5, BSN, COL25A1, FNDC5, RBM24, ASB5, MYCL, FAM199X, PRR35, MYL4, PAGE5, SGCA, NKX1-2, NES, YOD1, POU4F1, OLIG2, MYL2, DIAPH3, MTF2,
CT45A10, SOX8, BECN2, NKAIN4, NCAPGP2, EPHA7, MSTN, F13A1, PODXL2, MYL1, RP1-302G2.5, RP6-24A23.6, RAPSN, SORCS1, OR2W3, WT1, AC006548.26, AC073464.11, AP000362.1, CASP1P1, CH17-60O17.1, CH17-60O17.4, CTD-2272G21.1, CTD-2526L21.2, CTD-2587H24.4,
CTD-2651B20.2, DUX4L10, DUX4L11, DUX4L14, DUX4L15, ENSAP3, FAM8A3P, FGFR1OP2P1, GKN3P, HBZ, HMGB1P29, IGHV3-79, IGLV3-29, IGLV7-46, KRTAP8-2P, MGAT2P1, MRPL50P1, MTCO2P4, MYCLP2, NCOR1P3, OR8S21P, PPP1R2P5, RP11-1149M3.2, RP11-130N24.2, RP11-16F15.4,
RP11-179A10.3, RP11-197B12.1, RP11-294C11.11, RP11-300I6.5, RP11-366M4.14, RP11-408E5.4, RP11-432M8.19, RP11-544M22.3, RP11-636N17.1, RP11-983G14.2, RP4-607J2.1, RPP40P2, SSR1P2, TRBV12-2, TRIM43CP, UGT1A5, UNCX, USP17L12, USP17L21, VDAC1P12, VN1R91P, CYP4F32P, MAGEB2, GAGE12C, GAGE12D,
IGHV3-42, LA16C-349E11.1, RP11-294C11.3, RPL7P3, PPP1R26P3, RP1-66C13.4, TRIM51BP, IRS4, MEPE, SHD, MYF5, VGLL2, GATA5, MYOD1, CDH15, ACTC1, C6orf15, HOXB8, TMEM108, OR10R3P, LRRC17, MB, ACTB, GPR179, NKX2-1,
ALPK3, HEY1, MAGEA4, HOXB6, XAGE1A, TAC3, PAX7, LBX1, BPIFA1, NPY5R, ELAVL2, UTF1, RP11-320N7.1, MYMK, KCNH2, DUSP9, AC006022.4, AF238380.8, FAM166AP1, FGF4, FIGLA, IL6RP1, MS4A13, OR7E83P, RP11-230C9.1,
RP5-1100H13.3, RP5-831C21.1, SPIC, TRIM49D1, YY1P1, CHRND, SBK2, TNNI1, CAMKV, NGFR, TAF5L, MYOG, ACTA1, L1CAM, SP9, KLHL41, CIR1P2, GABRA3, NKX2-4, MYH7, MAPK15, CBFA2T3, ATXN1L, UTS2R, PRAME,
MYL11, TNNT2, MAGEB6, OCRL, ADGRA1, PAGE2, HMX1, HOXB5, FITM1, HS3ST5, TNNC1, CAV3, AVPR2, CHRNA4, FOXD3, MNX1, RP11-686D22.7, WNT3A, HOXB9, GALNT13, CDX2, XIRP1, BEND4, CCDC85C, JPH1,
CNOT6, NOP56P2, MYBPC1, IGKV1OR-2, CHRNA1, SMYD1, MAGEA1, MMP9, KLK8, KCNQ2, PRRT4, NCAM1, NNAT, NUP210P1, RP11-169D4.4, RPL23AP28, SFRP5, MYBPH, GZMB, GPC2, LHX6, CKAP5, UHMK1, SOX21, DDX20,
XIRP2, TNPO2, COX6A2, FAM163B, NCEH1, PRF1, SAGE1, ZNF77, SFTA3, SLF2, CRPP1, RP11-641A6.8, ERLEC1P1, DYNC1H1, RP11-775A1.2, FLT4, KRT80, HOXB3, MYO18B, PHTF2, MYBL1, USP2, RP11-723C11.2, RP11-793I11.1, MGAT5B,
CASS4, C1orf226, KCNQ4, TCF15, RRP1B, CAMK2G, MPO, DCAF7, FXYD6, CA2, NIPAL1, PRDM13, GEN1, MSH5-SAPCD1, OXSR1, SMPX, PUS7, KPNB1, CD19, PLVAP, AMH, DUX4L13, GH2, IGHVII-65-1, ZNF833P,
CKM, ILF3, FLNB, RP11-22B23.2, DUSP13B, DES, NRAP, TCERG1, ZIK1, CHUK, WDR45B, FAM168B, RP11-415I12.2, TSPAN33, DHX33, TRGV2, RP11-551L14.8, FOLR1, ANKRD52, OR4F4, SNRNP200, RP11-490K7.4, RP1-85D24.1, TNNT3, EPHA6
